Gene set: GOCC_ACTIN_CYTOSKELETON
Species: Mus musculus
Database: MSigDB 2026.2.Mm, GO cellular component
Description: actin cytoskeleton
Exact source: GO:0015629

Members (763):
2900026A02Rik, Abi1, Abi2, Abi3, Abitram, Abl1, Abl2, Ablim1, Ablim2, Ablim3, Abra, Acaca, Ackr2, Acp3, Acta1, Acta2, Actb, Actbl2, Actc1, Acte1, Actg1, Actg2, Actl10, Actl9, Actn1,
Actn2, Actn3, Actn4, Actr10, Actr1a, Actr1b, Actr2, Actr3, Actrt1, Actrt2, Actrt3, Adam17, Adam8, Adcy6, Adcy8, Add1, Add2, Adgra2, Adgrv1, Afap1, Afap1l1, Ahnak, Aif1, Aif1l, Akap13,
Akap5, Akr1b1, Aldoa, Amn, Amn1, Amot, Amotl2, Ang, Ang2, Ang4, Ang5, Angpt1, Ankrd23, Ankrd24, Ankrd26, Anks4b, Anln, Antxr1, Anxa1, Aoc3, Ap2a1, Apbb1, Apbb3, Apc2, App,
Appl1, Aqp5, Arap1, Arc, Arf6, Arhgap21, Arhgap32, Arhgap35, Arhgap36, Arhgap6, Arhgef2, Arhgef5, Arl4c, Arpc1a, Arpc1b, Arpc2, Arpc3, Arpc4, Arpc5, Arpc5l, Arsj, Asap1, Asb2, Atp12a, Atp6v1a,
Atp6v1b1, Atp6v1b2, Atp6v1e1, Atp7a, Atp8b1, Auts2, Avil, Axl, B4galt1, Bag3, Baiap2, Baiap2l1, Barx2, Bbs2, Bcar1, Bin2, Bin3, Bloc1s6, Bmf, Bpifa1, Bpifb4, Calb1, Calb2, Cald1, Calml4,
Cap1, Capg, Capza1, Capza1b, Capza2, Capza3, Capzb, Car2, Car9, Carmil1, Carmil2, Catip, Cblif, Cbr1, Cbr1b, Ccdc102a, Ccn5, Cd24a, Cd274, Cd2ap, Cd302, Cd44, Cdc14a, Cdc42, Cdc42bpa,
Cdc42bpb, Cdc42ep1, Cdc42ep3, Cdc42ep4, Cdh1, Cdh2, Cdh23, Cdhr2, Cdhr5, Cdk5, Ceacam1, Ceacam16, Ceacam20, Cenpq, Cfl1, Cfl2, Cftr, Cgn, Cgnl1, Cib1, Cib2, Cit, Clca1, Cldn5, Clic4,
Clic5, Clrn1, Clrn2, Cluap1, Cnn1, Cnn2, Cnn3, Cnp, Cnr1, Cobl, Corin, Coro1a, Coro1b, Coro1c, Coro2a, Coro2b, Coro6, Coro7, Cotl1, Crb1, Crk, Crmp1, Crocc, Crp, Cryab,
Csnk1d, Csrp1, Ctnna1, Ctnna2, Ctnnb1, Ctsl, Cttn, Cttnbp2, Cttnbp2nl, Cubn, Cxadr, Cyba, Cyfip1, D7Ertd443e, Daam1, Dag1, Dapk1, Dapk3, Dbn1, Dbnl, Dctn2, Dctn3, Dctn4, Dctn5, Dctn6,
Dcxr, Ddr2, Def6, Dennd2a, Dgkh, Dhx9, Diaph1, Diaph2, Diaph3, Dixdc1, Dlc1, Dlg1, Dmd, Dmtn, Dnaja3, Dnajc24, Dnali1, Dnm2, Dock4, Dock5, Dpep1, Dpysl3, Dst, Dstn, Dusp22,
Dync1h1, Dync2i2, Dynll2, Dyrk1a, Eef1a1, Efr3b, Elmod3, Enah, Enpp7, Epb41, Epb41l2, Epha3, Epha4, Ephb1, Eps8, Eps8l1, Eps8l2, Erbb2, Erc1, Ermn, Espn, Espnl, Evl, Exoc4, Ezr,
Fabp2, Fam107a, Farp1, Fat1, Fblim1, Fchsd1, Fchsd2, Fer, Fermt2, Fermt3, Fgd4, Fgf13, Fgr, Fhdc1, Fhl2, Fhl3, Fhod1, Fhod3, Filip1, Filip1l, Fkbp15, Flii, Flna, Flnb, Flnc,
Flot1, Flot2, Flt1, Fmn1, Fmn2, Fmr1, Foxa1, Foxa3, Fscn1, Fscn2, Fscn3, Fyn, Fzd3, Fzd9, Gabarap, Gamt, Gap43, Gas2, Gas2l1, Gas2l2, Gas2l3, Gas7, Gbp2, Gbp2b, Gck,
Gdpd2, Gfral, Gjb6, Gmfb, Gmfg, Gng12, Gpm6a, Grhl3, Grxcr1, Grxcr2, Gsn, Gys2, Hax1, Hck, Hcls1, Hdac4, Hfe, Hip1, Hip1r, Hnrnpc, Hnrnpk, Homer2, Hspb7, Hyal2, Icam2,
Ift20, Igf2bp1, Ilk, Inpp5d, Inppl1, Ints6, Iqcg, Iqgap1, Iqgap2, Itga3, Itga6, Itgav, Itgb1, Itgb3, Itpka, Itsn1, Jam3, Jup, Kansl2, Kat2b, Kcnj10, Kcnn3, Keap1, Kif13b, Kif9,
Kitl, Klhl14, Klhl17, Klhl2, Kncn, Kntc1, Kptn, Krt19, Lad1, Lancl2, Lasp1, Lcp1, Ldb3, Lhfpl5, Lima1, Limch1, Limd2, Lipc, Llgl1, Llgl2, Lmo7, Lmod1, Lmod2, Lmod3, Loxhd1,
Lpp, Lpxn, Lrrc7, Lrrk2, Lurap1, Luzp1, Ly6g6d, Lyz1, Lyz2, Macf1, Maea, Map2, Map3k1, Mapk8, Marcks, Marcksl1, Mark2, Mcoln3, Med28, Mical1, Mical2, Micall2, Minar2, Misp, Mlph,
Morn4, Mpp1, Mpp4, Mprip, Msn, Msrb1, Mst1r, Mtm1, Mtpn, Mtss1, Mtss2, Mttp, Muc17, Muc20, Muc4, Myadm, Myh1, Myh10, Myh11, Myh13, Myh14, Myh15, Myh2, Myh3, Myh4,
Myh6, Myh7, Myh7b, Myh8, Myh9, Myl1, Myl12b, Myl2, Myl3, Myl4, Myl6, Myl6b, Myl9, Mylk, Mylk3, Myo10, Myo15a, Myo15b, Myo16, Myo18a, Myo18b, Myo19, Myo1a, Myo1b, Myo1c,
Myo1d, Myo1e, Myo1f, Myo1g, Myo1h, Myo3a, Myo3b, Myo5a, Myo5b, Myo5c, Myo6, Myo7a, Myo7b, Myo9a, Myo9b, Myoz1, Myoz2, Myoz3, Myrip, Myzap, Nckap1, Ncoa5, Ndc1, Neb, Nebl,
Nedd4, Neurl1b, Nexn, Nf2, Nfasc, Ngdn, Nherf1, Nherf2, Ninj1, Nlgn1, Nos1ap, Nosip, Nox4, Npffr2, Npm3, Nsf, Ntn1, Nup85, Ocm, Onecut2, Ophn1, Osbpl2, Osbpl3, Otop1, Oxtr,
Pafah1b1, Pak1, Palld, Palm, Palmd, Parva, Parvb, Parvg, Pawr, Pcdh15, Pdcd6ip, Pdgfa, Pdgfra, Pdlim1, Pdlim2, Pdlim3, Pdlim4, Pdlim5, Pdlim7, Pdpn, Pdxp, Pdzd7, Pdzk1, Peak1, Pgm5,
Phldb2, Piezo1, Piezo2, Pjvk, Pkd2l1, Pkhd1l1, Pknox2, Plec, Plekhg6, Plekhh1, Plekhh2, Plekhh3, Pls1, Pls3, Podxl, Pof1b, Ppp1r12a, Ppp1r12b, Ppp1r12c, Ppp1r9a, Ppp1r9b, Ppp2r3c, Prkcb, Prkcz, Prkrip1,
Prom1, Prom2, Pstpip1, Ptges3, Ptk2, Ptpn12, Ptprh, Ptprq, Ptprz1, Pvalb, Pxn, Rab22a, Rab5a, Rab8a, Rac1, Rac2, Rac3, Rai14, Rapgef3, Rara, Rdx, Rflna, Rflnb, Rgs22, Rhoc,
Rhoq, Rhou, Rigi, Rinl, Ripor2, Rnd1, Ror1, Rtkn, Rufy3, Samd14, Scarb1, Scimp, Scin, Scn8a, Scnn1a, Sdc3, Septin10, Septin11, Septin2, Septin5, Septin7, Septin9, Sh2b2, Sh3gl1, Sh3pxd2a,
Sh3pxd2b, Shld2, Shroom1, Shroom2, Shroom3, Shroom4, Shtn1, Siglecg, Sipa1l1, Sipa1l3, Sis, Slc10a2, Slc26a2, Slc27a4, Slc2a1, Slc34a2, Slc38a4, Slc4a7, Slc6a6, Slc7a11, Slc7a5, Slc7a8, Smtn, Snap25, Snca,
Snx9, Sorbs1, Spata13, Specc1, Specc1l, Spef1, Spn, Sppl2b, Spry2, Spta1, Sptan1, Sptb, Sptbn1, Sptbn2, Sptbn4, Sptbn5, Src, Srcin1, Stard10, Stk17b, Stk38l, Stoml2, Strc, Stx1a, Stx4a,
Svil, Swap70, Syne1, Syne2, Synpo, Synpo2, Synpo2l, Taf5, Tagln2, Tagln3, Taok2, Tax1bp3, Tbc1d10a, Tbc1d10c, Tek, Tenm2, Tfpt, Tgfb1, Tiam2, Tlnrd1, Tm4sf19, Tmc1, Tmc2, Tmem63b, Tmod1,
Tmod2, Tmod3, Tmod4, Tmsb15a, Tmsb15b1, Tmsb15b2, Tnnc1, Tnnc2, Tnni1, Tnni2, Tnni3, Tnnt1, Tnnt2, Tnnt3, Tns3, Topbp1, Tpm1, Tpm2, Tpm3, Tpm4, Tprn, Triobp, Trip6, Trmt10a, Trpv4,
Tsc1, Tspear, Ttc17, Ttn, Ttyh1, Tubb3, Twf1, Twf2, Ube2k, Ube2q1, Unc5c, Ush1c, Ush1g, Ush2a, Utrn, Vangl2, Vasp, Vcam1, Vcl, Vezt, Vil1, Vill, Vps11, Vps16, Vps18,
Was, Washc1, Wasl, Wdr1, Whrn, Wipf1, Wwox, Xirp1, Xirp2, Yes1, Zfp185, Zswim6, Zyx
